ZNF816 (zinc finger protein 816)
Homo sapiens, ChEA3 tissue library, urinary

Content: genes co-expressed with the factor in samples of this tissue

Co-expressed genes (300):
CTD-2331H12.8 ZNF525 ZNF518A ZNF137P GUCY2C AC006116.20 ZNF468 KIF28P USP3 CTD-2331H12.5 ZNF845 OR5E1P ZNF564 NBPF1 ZNF600 TMEM260 MTERF1 SLC7A4 RP5-1021I20.4 ZNF808 HMGN2P35 RP11-184J23.2 TAOK1 RP11-15H20.8 CSNK1G1
ADAD2 UHRF2P1 SPDYE1 ZNF28 FBXL13 IQCH ZFP90 ZNF211 AC002429.5 BMS1P3 ZNF702P FDPSP7 ZNF761 RCAN3 CYP4F29P VDAC1P8 OR2C3 GHRL LINC00431 ADAM20 ZNF813 AF011889.5 RAB40A ZNF415 AC007875.2
GS1-114I9.3 BMS1P2 SPDYE5 ZNF699 ZNF718 POLR1HASP TAS2R12P RP11-295P9.13 RP11-43F13.1 STARD5 ADAM20P1 TULP4 RP11-252A24.2 PARGP1 MLYCD ZNF337 RP11-255H23.2 RP11-697N18.3 EIF2AK3 CC2D2B RP11-618P13.1 TSSK1B CTB-20D2.1 CACNB2 RP11-23J18.1
NKAPP1 SETMAR ATOSA PFN1P4 NBPF3 ANOS2P IFNWP19 GANC RP11-96C23.11 NUTM2B RP11-495P10.10 ARSLP1 RP5-1173I20.1 LRRC37BP1 IRAG2 ZNF816-ZNF321P ATP2C2 RP11-55J15.2 KCTD21 PFN1P8 AC012501.3 RP11-146B14.1 FAM231D RP11-381O7.3 LONP2
PDXDC2P BMS1P4 AC068279.3 SUGT1P3 CCDC192 ZDHHC20 RP11-236F9.2 NFATC3 TIRAP ZNF550 TDH IQANK1 RP11-419C5.2 STX6 LIMD1 OR10AB1P RPL23AP11 CTC-295J13.3 ZNF701 MRPL35P3 ZBTB32 FAM91A1 YTHDF3 RP11-458D21.5 ENPP7P1
ZNF846 OR52H2P MISFA RP11-403I13.9 AC130709.1 CCDC150P1 CTD-2313N18.7 RP11-98L12.2 IDSP1 FBXW8 RP11-508N22.9 AC016582.2 ZNF140 RP11-402G3.5 PARP4P3 PPP1R2P1 PRSS51 RP11-303G3.6 RP11-382B18.5 GPR79P LGALS9DP RP11-353N4.5 SPTLC1P1 ERMAP BMS1P21
PFN1P3 SIGLEC22P SUGT1 RP11-885B4.2 HMGN2P28 TRGV2 UBXN8 RP11-1223D19.2 DEFB109D RP4-614O4.11 RP11-77K12.5 RP11-505K9.4 RP11-274B21.13 ZNF154 ANTXRLP1 DEFB109B CTD-2285G11.1 OVCH2 PDPK2P SRD5A2 H3P4 AC005779.2 TRGV1 RP11-402G3.3 RRN3P2
RPL23AP64 RP11-113D6.10 TRIM17 PKD1L3 TEX12 RP13-33H18.1 RPL23AP34 RP11-403P17.5 AC092835.2 RP1-283E3.4 RP5-937E21.8 XX-FW81066F1.2 DUXAP8 SMURF2P1 RP11-506K19.1 RP11-477J21.2 GOLM2 PGBD4P3 RP11-407P15.1 RP11-369J21.13 ZNF23 CD99P1 ZNF322 OR5BK1P GLUD1P3
RP11-266K4.1 AC243587.1 HMGN2P5 RP11-84A14.6 MIPEPP3 AP002884.2 CEP164P1 ZNF57 STRIP1 ADAM21 ZBTB45P1 PFN1P6 AC007272.3 OR2A1 HSFY2 FAM238A LA16C-306E5.2 RP4-777O23.3 RP11-474N8.9 SUGT1P1 AC131097.4 ACYP2 SYT16 RPL23AP53 ENTPD3
HCG27 RP11-496H1.1 BMS1P7 SNRPCP9 RP11-472I20.5 FAM187B2P PDXDC1 GLUD1P2 PTCHD3P1 RP11-848G14.2 CTC-527H23.1 RP11-343C2.9 RPL23AP51 SMG1P6 TTC6 RP11-193F5.4 CTD-2666L21.1 PGGT1B RP11-586K12.13 CSNK1A1P1 RP11-404P21.9 ZNF512 CYP4F35P RP11-507K12.1 AC018804.6
OR52V1P RFPL1 ZNF705A AC023908.1 CSNK1A1 RP11-58C22.1 CTXN2 PTEN DEFB109A RP1-302G2.5 RPS3AP34 TRBV27 SPDYE18 RP11-244K5.6 PPP1R2 RP11-119D9.4 RP11-73B2.6 RP11-301M17.1 ZNF705EP RP11-727A23.8 OR7E13P SPDYE15 RNASE3 HAPSTR1 AGAP10P
TMEM62 ARK2N RP11-100G15.12 RP3-465N24.5 HCG22 TANGO6 GOLGA8M BLID PPP2R2D KLRA1P RPS10P2 NBPF5P CHRNB2 ANKRD20A5P RP11-123K3.4 TSTD3P INHCAP LINC00674 KIZ IFITM4P RPSAP41 RP11-23J9.7 VIPR1 OR5AH1P RP11-1221G12.2
